microRNA set: GO0031232 extrinsic to external side of plasma membrane
Species: Mus musculus
Database: miEAA, miRWalk GO mature

microRNAs (2):
mmu-miR-362-5p, mmu-miR-340-5p
